Compound: Deschlorodemethyldiazepam
Species: Homo sapiens
Database: Probes & Drugs

Targets (7):
- GABRA1 (gamma-aminobutyric acid type A receptor subunit alpha1): biochemical pActivity 6.54
- GABRA2 (gamma-aminobutyric acid type A receptor subunit alpha2): biochemical pActivity 6.63
- GABRA3 (gamma-aminobutyric acid type A receptor subunit alpha3): biochemical pActivity 6.46
- GABRA5 (gamma-aminobutyric acid type A receptor subunit alpha5): biochemical pActivity 6.85
- GABRB2 (gamma-aminobutyric acid type A receptor subunit beta2): biochemical pActivity 6.63
- GABRB3 (gamma-aminobutyric acid type A receptor subunit beta3): biochemical pActivity 6.46
- GABRG2 (gamma-aminobutyric acid type A receptor subunit gamma2): biochemical pActivity 6.46
